Organism: Homo sapiens
Source: Enrichr library MAGMA Drugs and Diseases
Set type: genes mapped to variants associated with a trait
Resource: https://github.com/nybell/drugsets/tree/main/DATA/GENESETS

Genes (15):
- ABCG2 (ATP binding cassette subfamily G member 2 (JR blood group))
- ADRA1A (adrenoceptor alpha 1A)
- ADRA1B (adrenoceptor alpha 1B)
- ADRA1D (adrenoceptor alpha 1D)
- ADRA2A (adrenoceptor alpha 2A)
- ADRA2B (adrenoceptor alpha 2B)
- ADRA2C (adrenoceptor alpha 2C)
- AR (androgen receptor)
- CYP3A4 (cytochrome P450 family 3 subfamily A member 4)
- HSD17B10 (hydroxysteroid 17-beta dehydrogenase 10)
- KCNH2 (potassium voltage-gated channel subfamily H member 2)
- KCNH6 (potassium voltage-gated channel subfamily H member 6)
- KCNH7 (potassium voltage-gated channel subfamily H member 7)
- MAPK8 (mitogen-activated protein kinase 8)
- NOS1 (nitric oxide synthase 1)

Set: Prazosin
